Gene list: oxidoreductase activity, acting on the CH-NH group of donors, NAD or NADP as acceptor (GO:0016646)
Species: Saccharomyces cerevisiae
Database: YeastEnrichr library GO Molecular Function 2018
Set type: genes annotated to a Gene Ontology molecular function

Genes (15):
- ADE3 (trifunctional formate-tetrahydrofolate ligase/methenyltetrahydrofolate cyclohydrolase/methylenetetrahydrofolate dehydrogenase ADE3)
- ARO2 (bifunctional chorismate synthase/riboflavin reductase)
- DFR1 (dihydrofolate reductase)
- FSH1 (putative serine hydrolase)
- FSH2 (putative serine hydrolase)
- FSH3 (putative serine hydrolase)
- LOT6 (flavin-dependent quinone reductase)
- LYS1 (saccharopine dehydrogenase (NAD+, L-lysine-forming))
- LYS9 (saccharopine dehydrogenase (NADP+, L-glutamate-forming))
- MET12 (methylenetetrahydrofolate reductase (NAD(P)H) MET12)
- MET13 (methylenetetrahydrofolate reductase (NAD(P)H) MET13)
- MIS1 (trifunctional formate-tetrahydrofolate ligase/methenyltetrahydrofolate cyclohydrolase/methylenetetrahydrofolate dehydrogenase MIS1)
- MTD1 (methylenetetrahydrofolate dehydrogenase (NAD(+)))
- PRO3 (pyrroline-5-carboxylate reductase)
- PUT2 (1-pyrroline-5-carboxylate dehydrogenase)
